# ketone bodies metabolic pathway

Organism: Mus musculus
Source: Rat Genome Database Pathway Ontology annotations
Evidence codes: IEA electronic annotation; ISO sequence orthology; TAS traceable author statement

Those metabolic reactions involved in the synthesis, utilization or degradation of ketone bodies. The chemicals acetoacetate, acetone and beta-hydroxybutyrate are collectively known as ketone bodies, although only the first two are ketones. They provide fuel for heart and skeletal muscle and for the brain during starvation. Excessive accumulation of these acidic chemicals leads to dangerous diabetic conditions known as ketoacidosis.

Genes annotated directly (11):
- Aacs (acetoacetyl-CoA synthetase): ISO PMID:15877199
- Acat1 (acetyl-Coenzyme A acetyltransferase 1): IEA from KEGG; ISO from SMPDB; ISO PMID:15877199
- Acat2 (acetyl-Coenzyme A acetyltransferase 2): IEA from KEGG; ISO PMID:15877199
- Bdh1 (3-hydroxybutyrate dehydrogenase, type 1): IEA from KEGG; ISO from SMPDB; ISO PMID:15877199
- Bdh2 (3-hydroxybutyrate dehydrogenase, type 2): IEA from KEGG
- Hmgcl (3-hydroxy-3-methylglutaryl-Coenzyme A lyase): IEA from KEGG; ISO from SMPDB; ISO PMID:15877199
- Hmgcs1 (3-hydroxy-3-methylglutaryl-Coenzyme A synthase 1): IEA from KEGG
- Hmgcs2 (3-hydroxy-3-methylglutaryl-Coenzyme A synthase 2): IEA from KEGG; ISO from SMPDB
- Oxct1 (3-oxoacid CoA transferase 1): IEA from KEGG; ISO from SMPDB; ISO PMID:15877199
- Oxct2a (3-oxoacid CoA transferase 2A): TAS PMID:11090426; IEA from KEGG
- Oxct2b (3-oxoacid CoA transferase 2B): IEA from KEGG

Identifier: PW:0000069
Parent terms: is a fatty acid metabolic pathway
Child terms with annotated genes: ketone bodies biosynthetic pathway (2)
